Organism: Drosophila melanogaster
Source: Alliance of Genome Resources disease annotations
Evidence codes: IEA electronic annotation

Associated genes (6):
- CG4766 (uncharacterized protein): implicated via orthology, IEA based on MAB21L1 (Hsa)
- GAA1 (Glycosylphosphatidylinositol anchor attachment 1): implicated via orthology, IEA based on GPAA1 (Hsa)
- L (Lobe): implicated via orthology, IEA based on Zfp423 (Mmu)
- mab-21 (mab-21): implicated via orthology, IEA based on MAB21L1 (Hsa)
- PIG-K (Phosphatidylinositol glycan anchor biosynthesis class K): implicated via orthology, IEA based on PIGK (Hsa)
- wb (wing blister): implicated via orthology, IEA based on LAMA1 (Hsa)

Further genes annotated to more specific terms (204):
ABCB7, Afg3l2, AlaRS, AlaRS-m, AMPdeam, AP-1sigma, Aptx, ArgRS-m, Asator, Atg5, Atg6, Atg7, ATP8A, Atx-1, Atx2, Atxn7, Axs, b6, B9d1, B9d2, ball, beta-Spec, betaTub56D, betaTub60D, betaTub85D,
betaTub97EF, bor, Brf, Ca-alpha1T, Ca-beta, Ca-Ma2d, cac, CAH16, CAH5, CAH6, CAH7, CAH8, CAH9, Camta, Capr, cbc, Cc2d2a, Cdk5, Cep290, CG10026, CG10137, CG11356, CG11593, CG11760, CG13999,
CG14020, CG14186, CG15923, CG3107, CG3662, CG41099, CG42399, CG4975, CG6015, CG7394, CG7741, CG8202, CG8728, CG9951, Coa7, cocoon, Coq4, Coq8, CRMP, Csl4, Cypl, Dab, Dcp-1, dnd, Eaat1,
eEF2, Eip63E, elm, Elo68alpha, Elo68beta, EMC1, fh, fuss, Gdap2, Gfat1, Gfat2, Girdin, gkt, Gnf1, Gug, HDAC4, HGTX, Hsc70-4, inaC, INPP5E, IntS8, Ir25a, Ir8a, Itpr, key,
kug, L2HGDH, LpR1, LpR2, LSm7, lt, LysRS, mAcon1, mAcon2, mei-41, MetRS-m, Mipp1, Mipp2, Mks1, mre11, Msp300, mst, mt:ATPase6, mt:ND1, mtd, mtDNA-helicase, MTPAP, Nep1, Nep2, Nep4,
Nop56, Nup107, Nup133, opa, p53, PCNA, PCNA2, Pi4KIIIalpha, Pkc53E, Pld3, ple, PMCA, PNKP, PNPase, PolG1, PolG2, Polr3B, Ppat-Dpck, PrBP, Prdm13, Prx3, pum, Rab3, rempA, rig,
Rrp40, Rrp45, Rubicon, Sec5, SecS, Setx, Shal, Shaw, sick, Sil1, Slc25A46a, Slc25A46b, slo, snz, stj, stol, Strump, STUB1, Su(fu), sws, Syb, Syt14, TBC1D23, Tbp, TBPH,
Tcs1, Tcs3, Tcs5, Tcs6, tctn, tefu, Tg, THG, TMEM216, Top1, Tsen2, Tsen34, Tsen54, tws, Uba5, Ufm1, unc-104, Vmat, Vps11, Vps13, Vps13D, Vps51, Vps53, Wdr81, wuho,
Wwox, XRCC1, yata, zfh2

Disease: cerebellar disease
A brain disease that is characterized by damage to brain substance located in cerebellum; has symptom ataxia, has symptom dysarthria, and has symptom cerebellar cognitive affective syndrome.
Identifier: DOID:2786
Synonyms: cerebellar diseases; Cerebellar Disorder; cerebellar disorders; Cerebellar Dysfunction; Cerebellar Dysfunctions; Cerebellar Syndrome
Parent terms: is a brain disease
Child terms with annotated genes: L-2-hydroxyglutaric aciduria (1); Joubert syndrome (21); pontocerebellar hypoplasia (23); cerebellar hypoplasia (7); leukodystrophy and cerebellar atrophy (1); Dandy-Walker syndrome (7); primary cerebellar degeneration (148)
